Organism: Homo sapiens
Source: Human Phenotype Ontology gene annotations

Genes with this phenotype in their diseases (7):
- MAU2 (MAU2 sister chromatid cohesion factor): Cornelia de Lange syndrome 7 (OMIM:621570, 1/16)
- OTX2 (orthodenticle homeobox 2): syndromic microphthalmia type 5 (OMIM:610125, 1/1)
- PAX6 (paired box 6): bilateral optic nerve hypoplasia (OMIM:165550, 2/8); Microphthalmia/Coloboma 12 (OMIM:120200)
- RBSN (rabenosyn, RAB effector): congenital myelofibrosis with anemia, neutropenia, developmental delay, and ocular abnormalities (OMIM:620939, 2/3)
- SIX6 (SIX homeobox 6): anophthalmia/microphthalmia-esophageal atresia syndrome (OMIM:206900, 1/1)
- SOX2 (SRY-box transcription factor 2): anophthalmia/microphthalmia-esophageal atresia syndrome (OMIM:206900, 1/1)
- TBC1D32 (TBC1 domain family member 32): Alsahan-Harris syndrome (OMIM:621307, 1/5)

Phenotype: Optic nerve aplasia
Congenital absence of the optic nerve.
Identifier: HP:0012521
Synonyms: Absent optic nerve; Aplastic optic nerve
Parent terms: is a Aplasia/Hypoplasia of the optic nerve
